# SOX5 (SRY-box transcription factor 5)

Organism: Homo sapiens
Source: ChEA3, GTEx co-expression library
Content: the 300 genes whose expression follows the factor's most closely across GTEx samples

Co-expressed genes (300):
RNF38, SLC6A16, MYO3A, TBX18-AS1, SPATA6, PPFIA2-AS1, PLAAT5, KHDRBS3, SEL1L2, H2AJ, SORBS3, GLIPR1L2, NAA11, FAM228A, GPX4, AK8, CIMAP1C, JHY, CCDC158, CCDC171, B4GALT1-AS1, ALMS1, RNF126P1, MEA1, ADAM32,
PACRGL, F11-AS1, GPR135, AKR1E2, TEKT3, PCYT2, TPD52L3, ACR, BAG5, TTC23L, ADCY10, SLC9B1, UBE2L5, FAM170A, GK2, SPACA9, ZCCHC14, PPP1R2B, DACT3-AS1, COPRS, TTC29, GALNTL5, PPP3R2, EQTN, TRIM36,
TEX26, ADAD1, CCNY, LRTOMT, TEX56P, ROPN1B, CCDC89, SSMEM1, SPATA16, ADAM30, SPDYA, FAM229B, SLCO6A1, ODAD4, SPATS1, TMEM225B, RPL39L, ROPN1, CFAP210, TSBP1, C1orf94, ADAM29, CCDC116, DYDC1, PABPC3,
TMEM202, SPATA4, CFAP206, C4orf17, DYNLRB2, CATSPERT, RGS22, CCDC42, CAPN11, PDHA2, CCDC83, KLHL10, SPATA17, CIMIP6, ALLC, ASAP2, RNF113B, BOD1L2, LINC01304, SPMIP2, SPATA31G1, CNBD2, CIMIP2A, DRC10, DAB1-AS1,
LRRCC1, TBATA, CALR3, HDGFL1, EFCAB6, USP50, C1orf185, LYZL1, PAPOLB, ERICH2, PRPS1L1, SPA17, PDZD9, SOX30, CT62, SUN3, PGK2, TCP11, FAM186B, LDHC, GOT1L1, KCNU1, CCT6B, ASB17, TCP10L,
LRRC27, CATSPERD, PRKACG, ZC3H11D, MROH2B, ZPBP, BRDT, MIR663AHG, STARD6, TSACC, PRSS54, BIRC8, ANKRD7, DDI1, GGN, RGSL1, SPACA1, CHCT1, CCDC38, ABHD1, RPL10L, MCHR2-AS1, IGSF11-AS1, IL13, LINC00635,
ERICH6, ACRV1, DUSP15, LINC01676, PHACTR2-AS1, CCDC136, SMAD1-AS2, CFAP107, RNF148, CFAP184, CABYR, CAGE1, ETNK2, CASC16, LARGE-AS1, CIMIP4, KIF2B, FTMT, PLCZ1, CFAP53, TSGA13, TMCO2, MFAP3L, CCDC62, LINC00690,
LYZL2, NT5C1B, ADAM2, KRABD1, LINC00347, SEPTIN12, LINC02901, EFHB, LINC00301, PFN4, ADAM18, BTG4, SUN5, LINC01553, CATSPERZ, GTSF1L, STKLD1, UBE2U, TMPRSS12, CCIN, RGPD3, DEUP1, AGBL5, C16orf96, RGPD4-DT,
TRIML1, SPATA31F1, CCDC121, SAXO1, TBC1D21, MAEL, CETN1, AKAP3, CYLC2, CCDC27, TEX55, ZMYND12, ODF2, PHF7, LINC02583, TEKTL1, NUP210L, RBMXL2, TULP2, CFAP97D1, TEX35, MBD3L1, SPATA46, TKTL2, DCC,
TMCO5A, GARIN1B, SPMIP5, LRIT1, LINC01210, CRPPA-AS1, DRC5, ACTL7A, YBX2, TPPP2, LINC00927, IZUMO3, LINC01919, VWA3B, LRRC18, GRM7-AS3, MARCHF11, LINC01500, CCDC182, GSG1, LRRIQ3, SLC25A2, CCT8L2, BPIFA3, SPACA7,
PP2D1, FBXO39, RSPH6A, TEX38, SHCBP1L, HSF5, TEX29, CRISP2, TEKT5, PRSS55, MGAT4D, CATSPERE, C9orf153, PIH1D2, LYZL4, SLIT2-IT1, STPG3, LINC00384, PSORS1C1, C10orf53, UBL4B, DYNLT2, CPEB2-DT, ZFAND4, ACSBG2,
TEX36, ACRBP, C8orf74, RAB11FIP5, FAM24A, ODF1, LINC01350, GARIN2, DNAAF8, SPMAP2, CCDC196, MARCHF10, PEX5L-AS2, GAPDHS, LINC02401, ACTRT3, KRT18P55, IZUMO4, PRR30, PDCL2, MORC2-AS1, FOXN4, TOMM20L, CSMD2-AS1, LINC01760
